Organism: Rattus norvegicus
Source: Alliance of Genome Resources disease annotations
Evidence codes: IEA electronic annotation

Associated genes (3):
- Syt1 (synaptotagmin 1): implicated via orthology, IEA based on Syt1 (Dme)
- Syt5 (synaptotagmin 5): implicated via orthology, IEA based on Syt1 (Dme)
- Syt2 (synaptotagmin 2): implicated via orthology, IEA based on SYT2 (Hsa), Syt1 (Dme)

Disease: congenital myasthenic syndrome 7
A congenital myasthenic syndrome characterized by autosomal dominant inheritance of presynaptic defects with onset of symptoms in early childhood that has material basis in heterozygous mutation in the SYT2 gene on chromosome 1q32.
Identifier: DOID:0110659
Synonyms: CMS7; congenital myasthenic syndrome 7 presynaptic; congenital presynaptic myasthenic syndrome with or without motor neuropathy; MYSPC
Parent terms: is a autosomal dominant disease; is a congenital myasthenic syndrome
